# Morphine

Organism: Homo sapiens
Source: Harmonizome dataset DrugBank Drug Targets
Set type: drug
Association: protein-drug associations by manual literature curation
Measurement: association by literature curation

A morphinane alkaloid that is a highly potent opiate analgesic psychoactive drug. Morphine acts directly on the central nervous system (CNS) to relieve pain but has a high potential for addiction, with tolerance and both physical and psychological dependence developing rapidly. Morphine is the most abundant opiate found in Papaver somniferum (the opium poppy). (Chemical Entities of Biological Interest Ontology, CHEBI_17303)

Genes (13):
OPRD1, OPRM1, UGT1A8, UGT2B15, CYP2D6, UGT2B7, UGT1A3, CYP2C8, ABCB1, UGT1A1, CYP3A4, UGT2B4, OPRK1

Link: http://www.drugbank.ca/drugs/DB00295
